hearing loss, autosomal dominant 85
Homo sapiens, GenCC gene-disease validity submissions

Identifier: MONDO:0859366

Genes (1):
- USP48 (ubiquitin specific peptidase 48): limited (autosomal dominant, Ambry Genetics); limited (unknown, Labcorp Genetics (formerly Invitae)) PMID:34059922; strong (autosomal dominant, PanelApp Australia) PMID:34059922
